opioid abuse
Saccharomyces cerevisiae S288C, Alliance of Genome Resources disease annotations

A substance abuse that involves the recurring use of opioid drugs despite negative consequences.

Identifier: DOID:11206
Synonyms: opioid use disorder; OUD
Parent terms: is a substance abuse
Evidence codes: IEA electronic annotation

Associated genes (3):
- MUP3 (Mup3p): marker via orthology, IEA based on Slc7a11 (Rno)
- SST2 (GTPase-activating protein SST2): marker via orthology, IEA based on Rgs2 (Rno), Rgs4 (Rno)
- MUP1 (Mup1p): marker via orthology, IEA based on Slc7a11 (Rno)
